gga-miR-449b-5p
Gallus gallus, miRDB v6.0

Method: targets predicted by MirTarget, scored from 50 to 100; a score above 80 is most likely real

Predicted targets, score 80 to 90 (78):
RELN, TRAF7, SMTNL2, GCG, EPS15, XRN1, DHRS3, TPPP, COL12A1, ZHX3, SH3BGRL, GMFB, CHD1, ACBD3, CLOCK, TBL1XR1, PSMG4, HPS3, LGR4, AFDN, SLC4A7, RAI2, GALNT7, LOC427973, JMJD1C,
BTG2, AP3M1, TGM2, MYRIP, DCX, BMP3, C1orf198, OXSR1, TESK2, UNC5D, RTN4RL1, RANBP10, LHX2, TAPBPL, ITGA8, MLLT3, UHRF2, HSBP1, RANGAP1, HNF1A, UBAP1, RNF34, AFF4, TRPC5, SORCS3,
ANP32A, CDYL, EFCAB7, APCDD1L, TMEM164, H3C34, TCF7, ARHGAP6, IGF2BP3, ARVCF, BNC2, PRDM11, PYGB, TRAF6, GORASP2, CELF3, CHGB, SNTG1, KRT80, CNEP1R1, CERT1, E2F3, ABAT, ARID4A, BRPF3,
EDEM3, SCMH1, LYPD6

Predicted targets, score 90 to 100 (42):
- ABR (ABR activator of RhoGEF and GTPase)
- ACAT2 (acetyl-CoA acetyltransferase 2)
- ACOT6 (acyl-coenzyme A thioesterase 6)
- AKAP6 (A-kinase anchoring protein 6)
- AMER1 (APC membrane recruitment protein 1)
- AP1S2 (adaptor related protein complex 1 sigma 2 subunit)
- ARHGAP36 (Rho GTPase activating protein 36)
- ATP2B4 (ATPase plasma membrane Ca2+ transporting 4)
- CASP2 (caspase 2)
- CDK6 (cyclin dependent kinase 6)
- DLL1 (delta like canonical Notch ligand 1)
- E2F5 (E2F transcription factor 5)
- EIF4G1 (eukaryotic translation initiation factor 4 gamma 1)
- ELK4 (ELK4, ETS transcription factor)
- EML5 (EMAP like 5)
- ERC1 (ELKS/RAB6-interacting/CAST family member 1)
- FAM76A (family with sequence similarity 76 member A)
- FGFRL1 (fibroblast growth factor receptor-like 1)
- FOXN2 (forkhead box N2)
- GABRA3 (gamma-aminobutyric acid type A receptor alpha3 subunit)
- KIAA1217 (KIAA1217)
- LEF1 (lymphoid enhancer binding factor 1)
- LRP1B (LDL receptor related protein 1B)
- MGAT4A (alpha-1,3-mannosyl-glycoprotein 4-beta-N-acetylglucosaminyltransferase A)
- MPP2 (membrane palmitoylated protein 2)
- NAV3 (neuron navigator 3)
- NOTCH2 (notch 2)
- NPR3 (natriuretic peptide receptor 3)
- PDGFRA (platelet-derived growth factor receptor, alpha polypeptide)
- PKP4 (plakophilin 4)
- PRRG3 (proline rich and Gla domain 3)
- PTER (phosphotriesterase related)
- PTPN3 (protein tyrosine phosphatase, non-receptor type 3)
- SCAMP4 (secretory carrier membrane protein 4)
- SOGA1 (suppressor of glucose, autophagy associated 1)
- STRN3 (striatin 3)
- TM9SF3 (transmembrane 9 superfamily member 3)
- TMPRSS3 (transmembrane serine protease 3)
- TMSB15B (thymosin beta 15B)
- UBP1 (upstream binding protein 1 (LBP-1a))
- USP24 (ubiquitin specific peptidase 24)
- WASF1 (WAS protein family member 1)

Transcript models since retired from RefSeq, score 80 or more (59):
XM_004935074 XM_004935478 XM_004937931 XM_004940780 XM_015275285 XM_015276135 XM_015276136 XM_015276137 XM_015277054 XM_015277444 XM_015277715 XM_015278073 XM_015278293 XM_015278535 XM_015278538 XM_015278687 XM_015278728 XM_015278775 XM_015278844 XM_015278895 XM_015281719 XM_015281790 XM_015281895 XM_015281996 XM_015282028
XM_015282030 XM_015282033 XM_015282432 XM_015284736 XM_015284737 XM_015286758 XM_015286786 XM_015286793 XM_015286800 XM_015288813 XM_015289410 XM_015289870 XM_015289871 XM_015290295 XM_015290680 XM_015291093 XM_015291124 XM_015291426 XM_015291427 XM_015291525 XM_015293116 XM_015293213 XM_015293332 XM_015294000 XM_015296211
XM_015299096 XM_015299618 XM_015299621 XM_015299623 XM_015299624 XM_015299625 XM_415932 XM_419584 XM_421281
